D-amino-acid dehydrogenase activity
Homo sapiens, Gene Ontology annotations

Catalysis of the reaction: a D-alpha-amino acid + a quinone + H2O = a 2-oxocarboxylate + a quinol + NH4+.

Identifier: GO:0008718
Synonyms: D-amino-acid:(acceptor) oxidoreductase (deaminating); D-amino-acid:acceptor oxidoreductase (deaminating)
Parent terms: is a oxidoreductase activity, acting on the CH-NH2 group of donors
Aspect: molecular function
Evidence codes: IEA electronic annotation

Genes annotated directly (1):
- DAO (D-amino acid oxidase): enables, IEA
